UDP catabolic process (GO:0006256)
Homo sapiens, miEAA, GO Annotations indirect mature

microRNAs (176):
hsa-miR-215-5p, hsa-miR-6873-5p, hsa-miR-3126-5p, hsa-miR-644a, hsa-miR-548a-3p, hsa-miR-6513-3p, hsa-miR-6883-5p, hsa-miR-335-3p, hsa-miR-7851-3p, hsa-miR-6833-3p, hsa-miR-329-5p, hsa-miR-150-5p, hsa-miR-541-3p, hsa-let-7b-5p, hsa-miR-6884-5p, hsa-miR-4695-5p, hsa-miR-3196, hsa-miR-7110-3p, hsa-miR-4761-3p, hsa-miR-222-5p, hsa-miR-6846-5p, hsa-miR-3160-3p, hsa-miR-519d-3p, hsa-miR-1976, hsa-miR-520d-3p,
hsa-miR-297, hsa-miR-6817-3p, hsa-miR-583, hsa-miR-130b-5p, hsa-miR-4768-3p, hsa-miR-20b-5p, hsa-miR-2278, hsa-miR-6809-3p, hsa-miR-372-3p, hsa-miR-595, hsa-miR-6133, hsa-miR-6804-3p, hsa-miR-6821-3p, hsa-miR-548f-3p, hsa-miR-520c-3p, hsa-miR-665, hsa-miR-302b-3p, hsa-miR-378a-5p, hsa-miR-302d-3p, hsa-miR-4478, hsa-miR-1321, hsa-miR-1234-3p, hsa-miR-6856-5p, hsa-miR-127-5p, hsa-miR-6806-3p,
hsa-miR-4739, hsa-miR-377-5p, hsa-miR-3662, hsa-miR-4441, hsa-miR-6816-5p, hsa-miR-4728-5p, hsa-miR-192-5p, hsa-miR-6778-3p, hsa-miR-589-5p, hsa-miR-424-3p, hsa-miR-3616-3p, hsa-miR-4251, hsa-miR-6852-5p, hsa-miR-5690, hsa-miR-186-3p, hsa-miR-7977, hsa-miR-548e-3p, hsa-miR-323a-5p, hsa-miR-4779, hsa-miR-6787-3p, hsa-miR-3924, hsa-miR-891a-3p, hsa-miR-520h, hsa-miR-942-5p, hsa-miR-4454,
hsa-miR-6754-5p, hsa-miR-6510-5p, hsa-miR-658, hsa-miR-4510, hsa-miR-4684-5p, hsa-miR-3646, hsa-miR-4488, hsa-miR-30a-3p, hsa-miR-6499-3p, hsa-miR-582-3p, hsa-miR-520b-3p, hsa-miR-6848-5p, hsa-miR-6797-5p, hsa-miR-1249-5p, hsa-miR-4267, hsa-miR-654-5p, hsa-miR-526b-3p, hsa-miR-373-3p, hsa-miR-149-3p, hsa-miR-3649, hsa-miR-876-3p, hsa-miR-100-3p, hsa-miR-4306, hsa-miR-6731-5p, hsa-miR-146a-5p,
hsa-miR-6785-5p, hsa-miR-4756-5p, hsa-miR-490-3p, hsa-miR-4697-5p, hsa-miR-4690-5p, hsa-miR-122-5p, hsa-miR-6130, hsa-miR-6771-5p, hsa-miR-6129, hsa-miR-17-5p, hsa-miR-195-5p, hsa-miR-6769a-5p, hsa-miR-6790-3p, hsa-miR-106b-5p, hsa-miR-4456, hsa-miR-6081, hsa-miR-548ad-3p, hsa-miR-4768-5p, hsa-miR-6875-5p, hsa-miR-185-5p, hsa-miR-92a-2-5p, hsa-miR-433-3p, hsa-miR-6127, hsa-miR-6769b-5p, hsa-miR-558,
hsa-miR-6800-3p, hsa-miR-7107-5p, hsa-miR-16-5p, hsa-miR-520e-3p, hsa-miR-520a-3p, hsa-miR-567, hsa-miR-25-5p, hsa-miR-106a-5p, hsa-miR-4487, hsa-miR-8085, hsa-miR-20a-5p, hsa-miR-548az-3p, hsa-miR-6515-3p, hsa-miR-302a-3p, hsa-miR-223-5p, hsa-miR-335-5p, hsa-miR-455-3p, hsa-miR-4644, hsa-miR-6516-5p, hsa-miR-26b-5p, hsa-miR-6086, hsa-miR-3180, hsa-miR-146b-5p, hsa-miR-1237-5p, hsa-miR-3929,
hsa-miR-6760-5p, hsa-miR-1207-3p, hsa-miR-3928-5p, hsa-miR-7153-5p, hsa-miR-3180-3p, hsa-miR-4732-5p, hsa-miR-3135b, hsa-miR-520g-3p, hsa-miR-485-5p, hsa-miR-4707-3p, hsa-miR-15b-5p, hsa-miR-4433a-3p, hsa-miR-302e, hsa-miR-30e-3p, hsa-miR-3688-5p, hsa-miR-4270, hsa-miR-6873-3p, hsa-miR-548ar-3p, hsa-miR-4753-3p, hsa-miR-30d-3p, hsa-miR-637, hsa-miR-6758-5p, hsa-miR-302c-3p, hsa-miR-484, hsa-miR-93-5p,
hsa-miR-15a-5p
